# Diabetes insipidus

Organism: Homo sapiens
Source: Enrichr library Jensen DISEASES
Set type: genes associated with a disease
Resource: http://diseases.jensenlab.org/

Genes (10):
AQP6, CISD2, CRH, ESX1, NPTX2, OXT, SCG5, SOX3, TRH, WFS1
